gonadotropin secretion
Macaca mulatta, Gene Ontology annotations

The regulated release of a gonadotropin, any hormone that stimulates the gonads, especially follicle-stimulating hormone and luteinizing hormone.

Identifier: GO:0032274
Synonyms: gonadotrophin secretion
Parent terms: is a hormone secretion
Child terms with annotated genes: luteinizing hormone secretion (2); follicle-stimulating hormone secretion (1)
Aspect: biological process
Evidence codes: IEA electronic annotation

Genes annotated directly (1):
- NIBAN2 (niban apoptosis regulator 2): involved in, IEA

Further genes annotated to more specific terms (2):
- FOXD1 (forkhead box D1)
- TBX3 (T-box transcription factor 3)
